microRNA: gga-miR-1329-3p
Species: Gallus gallus
Database: miRDB v6.0
Method: targets predicted by MirTarget, scored from 50 to 100; a score above 80 is most likely real

Transcript models since retired from RefSeq, score 80 or more (1):
XM_015289655
